Phenotype: abolished ribonuclease activity
Species: Schizosaccharomyces pombe
Database: PomBase single-locus phenotype annotations
Description: A molecular function phenotype in which a ribonuclease activity is absent.
Identifier: FYPO:0006301
Synonyms: ribonuclease activity abolished
Parent terms: is a abolished catalytic activity; is a abnormal ribonuclease activity
Child terms with annotated genes: abolished poly(A)-specific ribonuclease activity (2)

Genes whose perturbation gives this phenotype (1):
- eri1 (double-strand siRNA ribonuclease Eri1): eri1-SAP (partial_amino_acid_deletion, Not assayed or wild type, Enzyme assay data) PMID:16797182

Further genes annotated to more specific terms (2):
cid14, caf1
